ABL2 (ABL proto-oncogene 2, non-receptor tyrosine kinase)
Homo sapiens, KEA3, Cheng.PPI library

Content: binding partners compiled by Cheng and colleagues

Interacting proteins (33):
- SIVA1 (SIVA1 apoptosis inducing factor)
- SORBS2 (sorbin and SH3 domain containing 2)
- NEDD4 (NEDD4 E3 ubiquitin protein ligase)
- OIP5 (Opa interacting protein 5)
- CAT (catalase)
- ERBB3 (erb-b2 receptor tyrosine kinase 3)
- EGFR (epidermal growth factor receptor)
- TPD52L1 (TPD52 like 1)
- GRB2 (growth factor receptor bound protein 2)
- FYN (FYN proto-oncogene, Src family tyrosine kinase)
- GCDH (glutaryl-CoA dehydrogenase)
- PIK3R1 (phosphoinositide-3-kinase regulatory subunit 1)
- PLCG1 (phospholipase C gamma 1)
- EPHB2 (EPH receptor B2)
- FBXO38 (F-box protein 38)
- MAP3K10 (mitogen-activated protein kinase kinase kinase 10)
- NEDD4L (NEDD4 like E3 ubiquitin protein ligase)
- PSMA7 (proteasome 20S subunit alpha 7)
- ERBB2 (erb-b2 receptor tyrosine kinase 2)
- RIN1 (Ras and Rab interactor 1)
- GPX1 (glutathione peroxidase 1)
- CRK (CRK proto-oncogene, adaptor protein)
- SRC (SRC proto-oncogene, non-receptor tyrosine kinase)
- NCK1 (NCK adaptor protein 1)
- ABL1 (ABL proto-oncogene 1, non-receptor tyrosine kinase)
- BCR (BCR activator of RhoGEF and GTPase)
- HDAC7 (histone deacetylase 7)
- JAK1 (Janus kinase 1)
- ERBB4 (erb-b2 receptor tyrosine kinase 4)
- HRAS (HRas proto-oncogene, GTPase)
- HCK (HCK proto-oncogene, Src family tyrosine kinase)
- MED28 (mediator complex subunit 28)
- ABI1 (abl interactor 1)
